GO term: positive regulation of high-density lipoprotein particle assembly
Species: Gallus gallus
Database: Gene Ontology annotations
Description: Any process that increases the frequency, rate, or extent of high-density lipoprotein particle assembly. High-density lipoprotein particle assembly is the aggregation and arrangement of proteins and lipids to form a high-density lipoprotein particle.
Identifier: GO:0090108
Parent terms: is a positive regulation of protein-containing complex assembly; is a positive regulation of multicellular organismal process; is a regulation of high-density lipoprotein particle assembly
Regulates: positively regulates high-density lipoprotein particle assembly
Aspect: biological process
Evidence codes: IEA electronic annotation

Genes annotated directly (1):
- ABCA1 (ATP binding cassette subfamily A member 1): involved in, IEA
